Gene set: abnormal abdominal wall morphology
Species: Mus musculus (genes given as human orthologs)
Database: Harmonizome dataset MPO Gene-Phenotype Associations
Description: any structural anomaly of the margins that enclose the abdominal cavity; the major part is muscular but also includes skin, subcutaneous fat, fascia and the parietal peritoneum (Mammalian Phenotype Ontology, MP_0003257)
Link: http://www.informatics.jax.org/searches/Phat.cgi?id=MP:0003257
Set type: phenotype
Association: gene-phenotype associations from phenotyping studies of knockout mice
Measurement: association by various assays depending on phenotype

Genes (61):
- GLI3 (GLI family zinc finger 3)
- EFNB1 (ephrin B1)
- GDF11 (growth differentiation factor 11)
- PITX2 (paired like homeodomain 2)
- ARHGAP35 (Rho GTPase activating protein 35)
- SLC12A5 (solute carrier family 12 member 5)
- MKS1 (MKS transition zone complex subunit 1)
- TP63 (tumor protein p63)
- CYP26A1 (cytochrome P450 family 26 subfamily A member 1)
- RPL38 (ribosomal protein L38)
- LRP1 (LDL receptor related protein 1)
- NDST1 (N-deacetylase and N-sulfotransferase 1)
- FENDRR (FOXF1 adjacent non-coding developmental regulatory RNA)
- SOX11 (SRY-box transcription factor 11)
- CDKN1C (cyclin dependent kinase inhibitor 1C)
- MAB21L2 (mab-21 like 2)
- GRHL2 (grainyhead like transcription factor 2)
- IFT122 (intraflagellar transport 122)
- PCSK5 (proprotein convertase subtilisin/kexin type 5)
- SEC24B (SEC24 homolog B, COPII component)
- ATXN1L (ataxin 1 like)
- PSEN1 (presenilin 1)
- LPAR4 (lysophosphatidic acid receptor 4)
- AEBP1 (AE binding protein 1)
- PTCH1 (patched 1)
- VANGL2 (VANGL planar cell polarity protein 2)
- KRAS (KRas proto-oncogene, GTPase)
- AIP (AHR interacting HSP90 co-chaperone)
- PDGFRA (platelet derived growth factor receptor alpha)
- ROCK1 (Rho associated coiled-coil containing protein kinase 1)
- IGF2 (insulin like growth factor 2)
- IL6ST (interleukin 6 cytokine family signal transducer)
- IFT25 (intraflagellar transport 25)
- TRIP11 (thyroid hormone receptor interactor 11)
- RUNX1T1 (RUNX1 partner transcriptional co-repressor 1)
- ALX4 (ALX homeobox 4)
- LUZP1 (leucine zipper protein 1)
- BMP1 (bone morphogenetic protein 1)
- MAP3K4 (mitogen-activated protein kinase kinase kinase 4)
- HOXB4 (homeobox B4)
- MEGF8 (multiple EGF like domains 8)
- TCF15 (transcription factor 15)
- CHUK (component of inhibitor of nuclear factor kappa B kinase complex)
- EFEMP1 (EGF-like fibulin extracellular matrix protein 1)
- HOXA10 (homeobox A10)
- PTK7 (protein tyrosine kinase 7 (inactive))
- CALD1 (caldesmon 1)
- SCRIB (scribble planar cell polarity protein)
- LRP2 (LDL receptor related protein 2)
- FLNA (filamin A)
- IFT27 (intraflagellar transport 27)
- SLC32A1 (solute carrier family 32 member 1)
- MBD4 (methyl-CpG binding domain 4, DNA glycosylase)
- SLC27A4 (solute carrier family 27 member 4)
- NUAK1 (NUAK family kinase 1)
- BMP2 (bone morphogenetic protein 2)
- RYR1 (ryanodine receptor 1)
- ARFGEF2 (ARF guanine nucleotide exchange factor 2)
- CALR (calreticulin)
- MARCKS (myristoylated alanine rich protein kinase C substrate)
- BMP4 (bone morphogenetic protein 4)
